# oxygen carrier activity

Organism: Arabidopsis thaliana
Source: Gene Ontology annotations
Aspect: molecular function
Evidence codes: IBA biological aspect of ancestor; IDA direct assay; IEA electronic annotation; ISS sequence or structural similarity

Binding to oxygen and delivering it to an acceptor molecule or a specific location.

Genes annotated directly (2):
- GLB3 (hemoglobin 3): enables, IDA PMID:11526234; IEA; IBA
- HB2 (hemoglobin 2): enables, ISS PMID:9342391

Shown not to apply (1):
- HB1 (hemoglobin 1): enables, IDA PMID:9342391

Identifier: GO:0005344
Parent terms: is a molecular carrier activity
